microRNA set: cardiac myofibril assembly
Species: Homo sapiens
Database: miEAA, miRPathDB GO Biological process mature

microRNAs (4):
hsa-miR-34c-5p, hsa-miR-224-5p, hsa-miR-200a-3p, hsa-miR-26a-5p
